Organism: Homo sapiens
Source: miEAA, NPInter mature

microRNAs (9):
hsa-miR-130a-3p, hsa-miR-181b-3p, hsa-miR-199a-5p, hsa-miR-199b-5p, hsa-miR-23a-3p, hsa-miR-23b-3p, hsa-miR-23c, hsa-miR-4262, hsa-miR-543

microRNA set: RP11-483H11.1
